Organism: Homo sapiens
Source: ChEA3 tissue library, lung
Content: genes co-expressed with the factor in samples of this tissue

Co-expressed genes (300):
ZNF850, FRRS1L, CA5A, CFAP92, ADCY2, ZBTB8B, FAM221A, HAMP, ZNF793, HINFP, RPS6KA5, NIBAN3, ZNF665, ZNF766, MYO15A, SFXN2, ABRAXAS1, TRPM3, RP5-1000K24.2, MGAT4C, MCF2L2, CYB5R5, GABPB2, ZNF788P, RP11-307A17.2,
ZNF765, CCDC122, RAD51D, PLEKHD1, ZNF273, ZNF383, ZNF829, C12orf60, PDE6A, KCNB1, CYP27C1, ACOT11, KIR3DX1, C15orf40, SLC35E3, ZNF844, SERPINA10, NPAP1, GOLGA8R, ZNF506, GYG2P1, NANOG, ZNF445, SPP2, ZNF519,
HYKK, FLG2, KIAA2012, ACSL6, METTL21A, LRRC57, MYT1L, C4orf36, PPP5D1P, CCDC30, OPRM1, XKR9, XKR4, SLC26A8, HERC2P8, HERC2P5, ZNF670-ZNF695, MTRFR, CSMD3, PCDHA4, XPNPEP3, TOGARAM2, RP11-10O17.1, TCF23, ANKLE1,
HELB, MTO1, SLC9A4, C2orf81, NOS1, ZKSCAN3, INO80C, RP11-308D16.2, ZNF225, L2HGDH, MYLK3, EYS, C2orf92, AC156455.2, ZNF562, RP11-586D19.1, RGMA, ACBD7, HTN1, ASB3, ZNF556, AC008565.1, CTC-281F24.3, GNRHR2, FGF13,
PEX26, TMEM212, CEP43, CYSLTR1, HTN3, CDKL5, ZNF8, ACSM2B, LRRTM4, MED9, GSG1, ZNF891, TRIM73, CATSPERG, RP11-153M7.3, FAM153B, CRYBB2P1, CHST6, CCDC90B, OPHN1, RDH16, MROH7, ALG11, CCDC125, DPY19L2P2,
LYRM7, PKD1L2, GADL1, UNC80, MAB21L3, PDE12, SHC4, WTIP, PGM5P2, TBC1D32, LDHAL6CP, ZNF426, GLIPR1L2, RILPL1, ZNF667, CFAP69, OPRD1, AL023806.1, DELEC1, TMEM182, GFOD2, ZC3H11D, RP11-74M13.4, REXO1L1P, C4BPB,
AC008072.1, NEGR1, FAM228B, CFAP54, GALR1, OR4A14P, TSSC2, RP1-76C18.1, SULT1B1, RP1L1, PIGP, ZNF568, ACSM2A, ADAMTSL3, LINC02898, OPA3, IGHVII-30-43, INTU, FAM227A, SLC27A5, EIF4E, ZSCAN30, TAF8, STK33, RP11-646I6.3,
ZNF470, OR7E94P, ZNF471, ORC4, KIAA1328, EFCAB3, ASPA, FBXL20, POU5F2, ZNF493, ZNF382, ATP10B, CNKSR3, RP11-192H23.4, ATP9B, EPPIN, TPH2, FOXL2NB, POTEC, TBC1D8B, ZNF169, SRD5A1, RP11-169L17.3, RP11-536C10.3, CHST12,
RP11-331G2.6, KCNG4, RP11-111M22.2, TCAF2, KPNA5, KLHL33, SKINT1L, RP11-402K9.1, CES3, TMEM192, RASEF, SPC25, TMEM45A, RP11-526A4.1, MIPOL1, FAM47E, CDH8, BLOC1S6, TYRO3, BTBD19, CT476828.20, UTS2B, GRIN2B, AC008132.13, WDPCP,
CHRNA7, C5AR2, SPINK9, CLN5, ASB18, BBS5, CCDC169, KIF6, UGT8, NXNL2, TSLIG3C, FSIP2, ZNF785, CYB5R4, CYP46A1, AP002962.1, ZNF527, TTC7B, RASGRP3, CTD-2554C21.2, TPTE2P2, PARP15, P2RX5-TAX1BP3, FAM241A, SLCO1A2,
TCTN1, DRC8, PACRGL, APOL4, ZNF585B, EFCAB6, FOXD4L5, CLN3, RPAP2, HTRA4, ERVW-1, IGFL4, PCDHA9, COL28A1, CT476828.21, CT476828.5, CYP3A5, DISP2, SLC2A5, RILPL2, ABCC9, SLC22A25, KCNV1, MORN3, C2CD3,
RP11-47I22.4, ZNF99, PCSK7, CECR7, HSD17B2, ZFP14, REDIC1, MYORG, FTO, ABHD12B, FRK, A1BG, GABRG3, COX18, ZNF37BP, UNC13C, DUX4L26, DUX4L19, OLA1P3, GTF2IP13, SCART1, ODF2L, NOS2P3, TMEM236, HHLA1

Transcription factor: ZNF713 (zinc finger protein 713)
